Turner syndrome
Homo sapiens, Alliance of Genome Resources disease annotations

A gonadal dysgenesis that is characterized by short stature and early loss of ovarian function resulting from ovarian hypofunction or premature ovarian failure and has material basis in one missing or structurally altered X chromosome.

Identifier: DOID:3491
Synonyms: Bonnevie Ullrich syndrome; Gonadal Dysgenesis, 45,X; gonadal dysgenesis - Turner; karyotype 45, X; Monosomy X; monosomy X syndrome
Parent terms: is a gonadal dysgenesis; is a congenital heart disease; is a syndrome; is a Sex Chromosome Disorders of Sex Development
Evidence codes: IAGP association of genotype and phenotype; IDA direct assay; IEP expression pattern

Associated genes (3):
- IGF1 (insulin like growth factor 1): marker, IEP PMID:17067837
- VDR (vitamin D receptor): implicated, IAGP PMID:21823528
- IGFBP3 (insulin like growth factor binding protein 3): implicated, IDA PMID:17067837; IDA PMID:22278433
